ANKRD27
Homo sapiens, Harmonizome dataset Pathway Commons Protein-Protein Interactions

ankyrin repeat domain 27 (VPS9 domain).  (NCBI Entrez Gene Database, 84079)

Link: http://www.ncbi.nlm.nih.gov/gene/84079
Set type: interacting protein
Association: protein-protein associations from low-throughput or high-throughput protein-protein interaction data
Measurement: association by data aggregation

Genes (8):
GOLGA4 KIF5A KIF5C SMAD1 STX7 STX8 UBC VAMP7
